# mmu-miR-742-5p

Organism: Mus musculus
Source: RegNetwork

Targets (18):
Rassf1 Zfp579 Fos Hoxd9 Ypel2 Hnrnpu Armc8 Pex5 Prpsap2 Prkce Eif5 Mpped2 Zfp462 Rbbp6 Lamp5 Dapk1 Luc7l Chst2
